Organism: Danio rerio
Source: Gene Ontology annotations
Aspect: molecular function
Evidence codes: ISS sequence or structural similarity

Genes annotated directly (1):
- slc25a39 (solute carrier family 25 member 39): enables, ISS PMID:19656490

Further genes annotated to more specific terms (4):
nubp2, nubp1, sco2, zng1a

GO term: metallochaperone activity
Binding to and delivering metal ions to a target protein.
Identifier: GO:0016530
Parent terms: is a molecular carrier activity
Child terms with annotated genes: copper chaperone activity (1); ATP-dependent FeS chaperone activity (2); zinc chaperone activity (1)
